associative learning
Bos taurus, Gene Ontology annotations

Learning by associating a stimulus (the cause) with a particular outcome (the effect).

Identifier: GO:0008306
Synonyms: classical conditioning; conditional learning; conditional response; Pavlovian conditioning
Parent terms: is a learning
Child terms with annotated genes: visual learning (10); conditioned place preference (1)
Aspect: biological process
Evidence codes: IBA biological aspect of ancestor; IEA electronic annotation

Genes annotated directly (1):
- SHANK1 (SH3 and multiple ankyrin repeat domains 1): involved in, IBA; IEA

Genes annotated directly: involved in, IEA (5):
- CLSTN2 (calsyntenin 2)
- DRD2 (dopamine receptor D2)
- LGMN (legumain)
- MAP1A (microtubule associated protein 1A)
- RELN (reelin)

Further genes annotated to more specific terms (11):
- SLC1A1 (solute carrier family 1 member 1)
- NDRG4 (NDRG family member 4)
- NOG (noggin)
- PLN (phospholamban)
- TUBA1A (tubulin, alpha 1a)
- CHRD (chordin)
- DEAF1 (DEAF1 transcription factor)
- SYNPO (synaptopodin)
- NETO1 (neuropilin and tolloid like 1)
- FOXB1 (forkhead box B1)
- CHRNB2 (cholinergic receptor nicotinic beta 2 subunit)
